Gene set: BTG family proteins and cell cycle regulation Homo sapiens h btg2Pathway
Species: Homo sapiens
Database: Enrichr library BioCarta 2016
Set type: genes taking part in a curated pathway
Resource: http://cgap.nci.nih.gov/Pathways/BioCarta_Pathways

Genes (9):
- BTG1 (BTG anti-proliferation factor 1)
- BTG2 (BTG anti-proliferation factor 2)
- CCND1 (cyclin D1)
- CHAF1A (chromatin assembly factor 1 subunit A)
- CHAF1B (chromatin assembly factor 1 subunit B)
- HOXB9 (homeobox B9)
- PRMT1 (protein arginine methyltransferase 1)
- RB1 (RB transcriptional corepressor 1)
- TP53 (tumor protein p53)
